ZFYVE27
Homo sapiens, miEAA, NPInter mature

microRNAs (29):
hsa-miR-1256, hsa-miR-1304-5p, hsa-miR-146a-3p, hsa-miR-146b-3p, hsa-miR-185-3p, hsa-miR-1911-3p, hsa-miR-193a-3p, hsa-miR-193b-3p, hsa-miR-199a-3p, hsa-miR-199b-3p, hsa-miR-3127-5p, hsa-miR-3128, hsa-miR-3129-5p, hsa-miR-3173-3p, hsa-miR-330-3p, hsa-miR-4252, hsa-miR-4267, hsa-miR-4306, hsa-miR-500a-3p, hsa-miR-501-3p, hsa-miR-502-3p, hsa-miR-520g-3p, hsa-miR-520h, hsa-miR-548g-3p, hsa-miR-575,
hsa-miR-596, hsa-miR-615-3p, hsa-miR-634, hsa-miR-940
